Organism: Dictyostelium discoideum
Source: Gene Ontology annotations
Aspect: molecular function
Evidence codes: IBA biological aspect of ancestor; IEA electronic annotation

Genes annotated directly (3):
- DDB_G0273177 (hypothetical protein): enables, IEA
- DDB_G0273871 (hypothetical protein): enables, IEA
- rpe (ribulose phosphate 3-epimerase): enables, IEA

Genes annotated directly: enables, IBA (4):
DDB_G0269452, DDB_G0286655, DDB_G0287877, DDB_G0290473

Further genes annotated to more specific terms (2):
galE, DDB_G0277669

GO term: racemase and epimerase activity, acting on carbohydrates and derivatives
Catalysis of a reaction that alters the configuration of one or more chiral centers in a carbohydrate molecule.
Identifier: GO:0016857
Parent terms: is a racemase and epimerase activity
Child terms with annotated genes: UDP-N-acetylglucosamine 4-epimerase activity (1); UDP-glucose 4-epimerase activity (1); D-ribulose-phosphate 3-epimerase activity (1); glucose-6-phosphate 1-epimerase activity (1)
